Gene list: PMC4489805-pone.0132249.s008.xls-STAT1 T Cell activation-Supplementary Table 4 SDEG Involved In STAT-1 Mediated T Cell Activation Network STAT1
Species: Homo sapiens
Database: Enrichr library Rummagene transcription factors
Study: PMC4489805
Set type: gene sets mined from supplementary tables of open-access papers
Resource: https://rummagene.com/

Genes (59):
SMPD1 PARP1 IL27RA CRY1 HSP90B1 IFNA6 IFNA21 PTPN6 ATP8A2 LAT2 IFNA17 IL15 IFNA7 LGALS9B SLC11A1 DDOST SERPINB9 GZMA BHLHE40 IL15RA HYOU1 LGALS9 FOS IL24 IFNB1
MALT1 IFNA4 HPRT1 IFNA16 PRNP JAK3 PYCARD HSPD1 SIRT1 IFNA1 DLL1 IFNA14 IFNA5 IL21R TYK2 LCK CSK IFNA10 INS IFNA8 FOXJ1 FCER1G LGALS9C IFNA13 HSP90B2P
TYR IFNA2 IGF2R FADD NCK1 STAT4 BCL2 VTI1B DLL4
